Gene list: psrc1
Organism: Homo sapiens
Source: Harmonizome dataset GeneRIF Biological Term Annotations
Set type: biological term
Association: gene-biological term associations from literature-supported statements describing functions of genes
Measurement: association by literature curation
proline/serine-rich coiled-coil 1. This gene encodes a proline-rich protein that is a target for regulation by the tumor suppressor protein p53. The encoded protein plays an important role in mitosis by recruiting and regulating microtubule depolymerases that destabalize microtubules. Alternatively spliced transcript variants encoding different isoforms have been described. [provided by RefSeq, Apr 2014] (NCBI Entrez Gene Database, 84722)

Genes (2):
- CELSR2 (cadherin EGF LAG seven-pass G-type receptor 2)
- PSRC1 (proline and serine rich coiled-coil 1)
